# acute porphyria

Organism: Drosophila melanogaster
Source: Alliance of Genome Resources disease annotations
Evidence codes: IEA electronic annotation

A porphyria that has symptom abdominal pain, has symptom neuropathy, has symptom autonomic instability and has symptom psychosis.

Associated genes (3):
- Pbgs (Porphobilinogen synthase): implicated via orthology, IEA based on ALAD (Hsa)
- Zw (Zwischenferment): marker via orthology, IEA based on G6pd (Rno)
- CG7140 (uncharacterized protein): marker via orthology, IEA based on G6pd (Rno)

Further genes annotated to more specific terms (12):
Hmbs, CG31121, Ppox, ClpX, Uros2, Urod, spo, Alas, spok, Coprox, Uros1, FeCH

Identifier: DOID:3133
Synonyms: acute porphyrias; hepatic porphyria
Parent terms: is a porphyria
Child terms with annotated genes: hereditary coproporphyria (1); erythropoietic protoporphyria (6); porphyria cutanea tarda (4); acute intermittent porphyria (2); variegate porphyria (1); hepatoerythropoietic porphyria (1)
